Rectourethral fistula
Homo sapiens, Human Phenotype Ontology gene annotations

An abnormal connection (fistula) between the rectum and the urethra.

Identifier: HP:0025407
Synonyms: Urethrorectal fistula
Parent terms: is a Urethral fistula; is a Rectal fistula

Genes with this phenotype in their diseases (3):
- RNU12 (RNA, U12 small nuclear): craniosynostosis-anal anomalies-porokeratosis syndrome (OMIM:603116, 3/7)
- CACHD1 (cache domain containing 1): Davis-Wells syndrome (OMIM:621566, 1/6)
- MID1 (midline 1): X-linked Opitz G/BBB syndrome (OMIM:300000, 1/7)
